Organism: Homo sapiens
Source: Harmonizome dataset DisGeNET Gene-Disease Associations
Set type: disease
Association: gene-disease associations curated from genetic association studies
Measurement: genetic association by data aggregation from genome-wide association and other genetic association studies

Genes (116):
- APOE (apolipoprotein E)
- APOA1 (apolipoprotein A1)
- STK11 (serine/threonine kinase 11)
- CDKN2A (cyclin dependent kinase inhibitor 2A)
- CYP7B1 (cytochrome P450 family 7 subfamily B member 1)
- CYP2E1 (cytochrome P450 family 2 subfamily E member 1)
- HOXA10 (homeobox A10)
- PYCARD (PYD and CARD domain containing)
- RARB (retinoic acid receptor beta)
- MMP14 (matrix metallopeptidase 14)
- APC (APC regulator of Wnt signaling pathway)
- KRT20 (keratin 20)
- CASP8 (caspase 8)
- CA2 (carbonic anhydrase 2)
- KRAS (KRas proto-oncogene, GTPase)
- SERPINA1 (serpin family A member 1)
- MET (MET proto-oncogene, receptor tyrosine kinase)
- HSPA8 (heat shock protein family A (Hsp70) member 8)
- VEGFA (vascular endothelial growth factor A)
- ROBO1 (roundabout guidance receptor 1)
- KMT2C (lysine methyltransferase 2C)
- RASSF1 (Ras association domain family member 1)
- ESR2 (estrogen receptor 2)
- GHRL (ghrelin and obestatin prepropeptide)
- ID3 (inhibitor of DNA binding 3)
- CYP26A1 (cytochrome P450 family 26 subfamily A member 1)
- CCND1 (cyclin D1)
- TP63 (tumor protein p63)
- ABL1 (ABL proto-oncogene 1, non-receptor tyrosine kinase)
- TGFB1 (transforming growth factor beta 1)
- PIK3CA (phosphatidylinositol-4,5-bisphosphate 3-kinase catalytic subunit alpha)
- NR1I2 (nuclear receptor subfamily 1 group I member 2)
- CDKN1C (cyclin dependent kinase inhibitor 1C)
- BCL2 (BCL2 apoptosis regulator)
- PHB1 (prohibitin 1)
- SMARCC1 (SWI/SNF related BAF chromatin remodeling complex subunit C1)
- GKN1 (gastrokine 1)
- PTPN11 (protein tyrosine phosphatase non-receptor type 11)
- PTGER1 (prostaglandin E receptor 1)
- CYP19A1 (cytochrome P450 family 19 subfamily A member 1)
- KCNQ1 (potassium voltage-gated channel subfamily Q member 1)
- TPM3 (tropomyosin 3)
- GMPR2 (guanosine monophosphate reductase 2)
- ENO1 (enolase 1)
- TCF7L2 (transcription factor 7 like 2)
- MSLN (mesothelin)
- RAMP2 (receptor activity modifying protein 2)
- SOD2 (superoxide dismutase 2)
- PRKD1 (protein kinase D1)
- STAT5A (signal transducer and activator of transcription 5A)
- DAPK1 (death associated protein kinase 1)
- TYRP1 (tyrosinase related protein 1)
- SYCP1 (synaptonemal complex protein 1)
- NOS3 (nitric oxide synthase 3)
- KDR (kinase insert domain receptor)
- CYP2A6 (cytochrome P450 family 2 subfamily A member 6)
- PAWR (pro-apoptotic WT1 regulator)
- PRL (prolactin)
- GAGE1 (G antigen 1)
- TNF (tumor necrosis factor)
- GPX3 (glutathione peroxidase 3)
- NFKB1 (nuclear factor kappa B subunit 1)
- MPP1 (MAGUK p55 scaffold protein 1)
- PCNA (proliferating cell nuclear antigen)
- ACE (angiotensin I converting enzyme)
- PGR (progesterone receptor)
- STAT3 (signal transducer and activator of transcription 3)
- UGT2B17 (UDP glucuronosyltransferase family 2 member B17)
- OGG1 (8-oxoguanine DNA glycosylase)
- KRT8 (keratin 8)
- DDR1 (discoidin domain receptor tyrosine kinase 1)
- HSPD1 (heat shock protein family D (Hsp60) member 1)
- FAT4 (FAT atypical cadherin 4)
- PTGS2 (prostaglandin-endoperoxide synthase 2)
- FGF9 (fibroblast growth factor 9)
- HRH4 (histamine receptor H4)
- IL1B (interleukin 1 beta)
- IFNA1 (interferon alpha 1)
- KMT2A (lysine methyltransferase 2A)
- RUNX3 (RUNX family transcription factor 3)
- BIRC5 (baculoviral IAP repeat containing 5)
- ARID1A (AT-rich interaction domain 1A)
- PLAU (plasminogen activator, urokinase)
- GAST (gastrin)
- MKI67 (marker of proliferation Ki-67)
- MTOR (mechanistic target of rapamycin kinase)
- EFEMP1 (EGF-like fibulin extracellular matrix protein 1)
- ERBB2 (erb-b2 receptor tyrosine kinase 2)
- MUC2 (mucin 2, oligomeric mucus/gel-forming)
- SELENBP1 (selenium binding protein 1)
- ALOX12B (arachidonate 12-lipoxygenase, 12R type)
- PGAM1 (phosphoglycerate mutase 1)
- TP53 (tumor protein p53)
- ESR1 (estrogen receptor 1)
- CXCL8 (C-X-C motif chemokine ligand 8)
- EGFR (epidermal growth factor receptor)
- CTNNB1 (catenin beta 1)
- PPARG (peroxisome proliferator activated receptor gamma)
- DNMT1 (DNA methyltransferase 1)
- PLCE1 (phospholipase C epsilon 1)
- NCOA3 (nuclear receptor coactivator 3)
- MYC (MYC proto-oncogene, bHLH transcription factor)
- CEACAM1 (CEA cell adhesion molecule 1)
- CA1 (carbonic anhydrase 1)
- PTEN (phosphatase and tensin homolog)
- CKB (creatine kinase B)
- GRB7 (growth factor receptor bound protein 7)
- VTI1A (vesicle transport through interaction with t-SNAREs 1A)
- NPPA (natriuretic peptide A)
- CCN2 (cellular communication network factor 2)
- EEF2 (eukaryotic translation elongation factor 2)
- ALOX5 (arachidonate 5-lipoxygenase)
- AZGP1 (alpha-2-glycoprotein 1, zinc-binding)
- EGF (epidermal growth factor)
- TNFRSF10A (TNF receptor superfamily member 10a)
- SPP1 (secreted phosphoprotein 1)

Gene list: Carcinoma, Granular Cell
Link: https://www.disgenet.org/browser/0/1/0/C0205644
